GO term: negative regulation of transforming growth factor beta production
Species: Gallus gallus
Database: Gene Ontology annotations
Description: Any process that stops, prevents, or reduces the frequency, rate, or extent of production of transforming growth factor-beta.
Identifier: GO:0071635
Synonyms: negative regulation of TGF-B production; negative regulation of TGF-beta production; negative regulation of TGFB production; negative regulation of TGFbeta production; negative regulation of transforming growth factor-beta production
Parent terms: is a negative regulation of cytokine production; is a regulation of transforming growth factor beta production
Regulates: negatively regulates transforming growth factor beta production
Child terms with annotated genes: negative regulation of transforming growth factor beta1 production (3); negative regulation of transforming growth factor beta2 production (1)
Aspect: biological process
Evidence codes: IEA electronic annotation

Genes annotated directly (1):
- FN1 (fibronectin 1): involved in, IEA

Further genes annotated to more specific terms (3):
- FURIN (furin, paired basic amino acid cleaving enzyme)
- GATA6 (GATA binding protein 6)
- TSKU (tsukushi, small leucine rich proteoglycan)
